Organism: Danio rerio
Source: Gene Ontology annotations
Aspect: biological process
Evidence codes: IGI genetic interaction; IMP mutant phenotype

Genes annotated directly (8):
- il1b (interleukin 1, beta): acts upstream of or within, IMP PMID:24203886
- mmp13a.1 (matrix metallopeptidase 13a, tandem duplicate 1): acts upstream of or within, IMP PMID:18641354
- trim33 (tripartite motif containing 33): acts upstream of or within, IMP PMID:28724755
- cxcr3.2 (C-X-C motif chemokine receptor 3, tandem duplicate 2): acts upstream of or within, IGI with cxcl11.6, ZFIN:ZDB-GENO-150616-5 PMID:25573892; IGI with cxcl11.1, ZFIN:ZDB-GENO-150616-5 PMID:25573892
- mmp13a.2 (matrix metallopeptidase 13a, tandem duplicate 2): acts upstream of or within, IMP PMID:18641354
- csf1ra (colony stimulating factor 1 receptor, a): acts upstream of or within, IMP PMID:11784010
- yrk (Yes-related kinase): acts upstream of or within, IMP PMID:25488917
- duox (dual oxidase): acts upstream of or within, IMP PMID:25488917

GO term: macrophage chemotaxis
The movement of a macrophage in response to an external stimulus.
Identifier: GO:0048246
Parent terms: is a leukocyte chemotaxis; is a macrophage migration
